Relations of Homo sapiens SPATA21 in curated interaction databases, through Pathway Commons

SPATA21 interacts with CAND1 (IntAct/BioGRID) [PMID 21145461]; TRIM25 (BioGRID) [PMID 29117863].